# Memory CD8+ T Cell, spleen

Organism: Homo sapiens
Source: Human Reference Atlas ASCT+B tables
Organ: spleen
References: https://doi.org/10.1126/sciimmunol.aau6085; https://doi.org/10.1186/s13059-019-1906-x

Gene markers (3):
- CD4-
- CD8a+
- CD3+

Protein markers (4):
CD8+, CD3+, CD4-, CD45RA-

Located in: Splenic Cord
